Organism: Homo sapiens
Source: miEAA, miRTarBase mature

microRNAs (4):
hsa-miR-6134, hsa-miR-6868-3p, hsa-miR-205-5p, hsa-miR-7854-3p

microRNA set: PAPPA-AS1
